Organism: Homo sapiens
Source: ChEA3 tissue library, pancreas
Content: genes co-expressed with the factor in samples of this tissue

Co-expressed genes (300):
SPANXA1, SPANXA2, CTC-295J13.3, RP6-24A23.6, IRS4, RP3-406C18.1, SPINK13, XAGE2, PAGE1, OR52D1, NBPF6, FOLR1, ALPI, CT45A10, ANKRD30BL, GAGE12H, PASD1, OR51I2, OR13H1, CT45A3, SLC25A24P1, OR51I1, RP11-108A14.2, CDC27P1, CT45A5,
OR51A10P, SIAE, GU182351.6, HOXD11, ST13P11, CTC-470E21.1, ZFHX3, OR11M1P, RP1-107N3.1, RP11-430C1.2, RP11-339F13.2, POU4F1, OR51M1, STUM, DUX4L20, DUX4L22, DUX4L23, DUX4L24, ALPL, AC013444.1, MET, AC002127.2, HOXD10, RP11-201O14.2, SMC1A,
CHCHD4P5, AC083875.2, RP11-248E9.4, AC104389.31, RP3-406C18.2, H3C2, HMGB3P9, RP11-471M2.4, OR13K1P, NANOGP9, RPL7L1P2, PRG3, RP1-142F18.2, FAM133A, RP11-601H16.1, WI2-88277B6.1, HOXA9, RP11-213G2.1, RP11-272L13.2, AP005901.1, PIEZO2, PPEF1, RP11-8L18.3, EEF1DP8, OR51Q1,
CLSPN, KRT43P, RP11-753G20.2, POLA1, RP11-211A18.1, IFNWP15, AC003989.4, PZP, GPR151, RP11-173G21.1, KRT18P62, CLCP1, AC021876.4, H2AC4, NBPF5P, RPS3AP35, CTD-2024I7.1, MGAT2P1, MRPL49P2, TRBJ1-2, LL22NC03-88E1.18, OSBPL9P1, DNAJC21, RP3-408N23.4, CENPUP1,
CCN5, OR2S2, IGLV4-3, TRAJ31, FAM204CP, SSX1, TBC1D3P3, DEPDC7, PRYP1, CTD-2396E7.7, GLP2R, RP11-476J6.1, DUTP7, ELOA3BP, AC007064.25, RP5-1099C19.2, HECW1, TGIF2LX, OR4C10P, RP11-317M22.1, RP1-154J13.2, TICRR, RP11-192M23.1, RP11-39E3.4, OR51J1,
RP11-499P1.1, CHML, AC007394.3, CCDC34, RP11-707M1.1, IGHV1-45, HELLS, CEP295, SETP14, WNT10B, RPS20P32, KNTC1, TRPS1, FAM25EP, CENPF, IGHV1OR16-3, RP11-384B12.3, NPM1P40, AC024067.1, RRM1, HUWE1, H2AC19, RP11-777B9.5, MTCO1P27, RP11-351E7.2,
H2AC16, TTF2, EXO1, RBM15, MORF4L1P4, HPD, FOXF2, RP11-123C21.3, ZYG11A, RP11-1012A1.10, CPLANE1, AC013410.1, SNX18P14, OR4F5, POLQ, OR4X2, OR51B5, ARHGAP20, CD24P2, MRPL57P8, H2AC21, RP11-443P15.2, TRGVA, TRGV11, IGHV1-12,
AC079781.5, CST4, IGLVI-70, MRE11, FABP7P1, CYCSP11, RP5-1100E15.4, BNIP3P26, AKR1B1, HINT3, H2AC20, VHLL, CTD-2138O14.1, H2BC17, H2AC17, RP13-488H8.1, CST1, RP11-227D13.2, AKR1B1P8, RP11-750I4.2, NME1P1, H3C15, H3C14, IGKV5-2, RP11-812I20.2,
AC093850.1, RP11-536P16.2, ALDH3A1, SPINK5, CTC-329H14.1, ZGRF1, RP11-444K7.8, RP11-846F4.10, RP11-448N11.3, RP11-499O7.4, KRTAP1-5, CTD-2228K2.2, RP11-50B3.1, EIF5B, GS1-54N10.1, STMN1P1, BAZ1B, SLC16A6, RP1-125I3.4, YAP1P2, HOXA10, RPL23AP20, AC013439.4, HEMGN, RP11-428J1.2,
H2AC12, DOCK7, H3C1, BNIP3L, RPS16P5, RP11-95I19.2, ANP32B, RP11-645C24.6, OR4G4P, AC097523.3, ASPM, RPS2P25, NPTX1, BLM, SSU72L3, CCAR1, DIAPH3, RP11-340I6.4, SP9, H2AC11, RP11-315D13.1, RPL18AP7, DROSHA, SIT1, ZIC5,
RP11-528A10.1, CTD-2228K2.1, RP11-96F8.1, RP11-274M17.2, RP11-336F14.1, H2AC15, BRDTP1, AC097721.1, AP000275.64, CTD-2015B23.2, OR51K1P, SIGLEC20P, HNRNPA3P6, H2BC18, RP11-337A23.5, GAGE12J, QSER1, MTCO1P54, DDX46, LPL, SYF2P1, RP3-511B24.5, LHX8, E2F7, NPR1,
RP11-317B7.2, RPS27, H2AC13, RNY4P13, OR13C1P, H3C13, RP11-146D12.6, RP11-327I22.3, ZBTB35, KIF15, AC109631.1, TNN, H2BC3, NUB1, HEG1, PKNOX2, CEP72, CABYRP1, AC006499.5, RCN1P1, RP11-15P13.1, AC006509.4, FANCB, BRCA2, DASS-312M4.10

Transcription factor: HOXD13 (homeobox D13)
